# TG(18:0/22:1(13Z)/22:6(4Z,7Z,10Z,13Z,16Z,19Z))

Organism: Homo sapiens
Source: Harmonizome dataset HMDB Metabolites of Enzymes
Set type: metabolite
Association: protein-metabolite associations by manual literature curation
Measurement: association by literature curation

Genes (34):
APOA1, PNPLA4, PNPLA3, PNLIPRP1, APOE, DGAT1, CD36, CPT1B, LIPC, LPL, CEL, CES1, MGLL, PLB1, APOA5, LIPF, PNLIPRP2, APOA4, MOGAT3, CPT1A, CETP, MTTP, PNLIP, MOGAT1, APOB,
SLC27A1, APOC3, MOGAT2, DGAT2, P4HB, LIPG, LIPA, LIPE, CPT2

Link: http://www.hmdb.ca/metabolites/HMDB45044
